Organism: Xenopus laevis
Source: Alliance of Genome Resources disease annotations
Evidence codes: IEA electronic annotation

Associated genes (40):
- smpd3.S (sphingomyelin phosphodiesterase 3 S homeolog): marker via orthology, IEA based on SMPD3 (Hsa)
- ins.L (insulin L homeolog): implicated via orthology, IEA based on INS (Hsa)
- ephx1.L (epoxide hydrolase 1, microsomal (xenobiotic) L homeolog): implicated via orthology, IEA based on EPHX1 (Hsa)
- alb.L (albumin L homeolog): marker via orthology, IEA based on ALB (Hsa)
- cxcr3.L (C-X-C motif chemokine receptor 3 L homeolog): marker via orthology, IEA based on CXCR3 (Hsa)
- mmp9.2.S (matrix metallopeptidase 9 gene 2 S homeolog): implicated via orthology, IEA based on MMP9 (Hsa)
- smpd3.L (sphingomyelin phosphodiesterase 3 L homeolog): marker via orthology, IEA based on SMPD3 (Hsa)
- serpina1.L (serpin peptidase inhibitor, clade A (alpha-1 antiproteinase, antitrypsin), member 1 L homeolog): implicated via orthology, IEA based on SERPINA1 (Hsa)
- ins.S (insulin S homeolog): implicated via orthology, IEA based on INS (Hsa)
- egr1.L (early growth response 1 L homeolog): marker via orthology, IEA based on EGR1 (Hsa)
- sftpc.L (surfactant, pulmonary-associated protein C L homeolog): implicated via orthology, IEA based on SFTPC (Hsa)
- cxcr3.S (C-X-C motif chemokine receptor 3 S homeolog): marker via orthology, IEA based on CXCR3 (Hsa)
- mmp1.L (matrix metallopeptidase 1 L homeolog): implicated via orthology, IEA based on MMP1 (Hsa)
- tgfb1.L (transforming growth factor beta 1 L homeolog): implicated via orthology, IEA based on TGFB1 (Hsa)
- ctss.L (cathepsin S L homeolog): marker via orthology, IEA based on CTSS (Hsa)
- ephx1.S (epoxide hydrolase 1, microsomal (xenobiotic) S homeolog): implicated via orthology, IEA based on EPHX1 (Hsa)
- nfe2l2.L (NFE2 like bZIP transcription factor 2 L homeolog): marker via orthology, IEA based on NFE2L2 (Hsa)
- csf3.S (colony stimulating factor 3 S homeolog): implicated via orthology, IEA based on CSF3 (Hsa)
- cxcl10.S (C-X-C motif chemokine ligand 10 S homeolog): marker via orthology, IEA based on CXCL10 (Hsa)
- nqo1.L (NAD(P)H dehydrogenase, quinone 1 L homeolog): marker via orthology, IEA based on NQO1 (Hsa)
- sftpc.S (surfactant, pulmonary-associated protein C S homeolog): implicated via orthology, IEA based on SFTPC (Hsa)
- cxcl10.L (C-X-C motif chemokine ligand 10 L homeolog): marker via orthology, IEA based on CXCL10 (Hsa)
- mmp9.S (matrix metallopeptidase 9 gene 1 S homeolog): implicated via orthology, IEA based on MMP9 (Hsa)
- keap1.S (kelch like ECH associated protein 1 S homeolog): marker via orthology, IEA based on KEAP1 (Hsa)
- nfe2l2.S (NFE2 like bZIP transcription factor 2 S homeolog): marker via orthology, IEA based on NFE2L2 (Hsa)
- gstm1.S (glutathione S-transferase mu 1 S homeolog): implicated via orthology, IEA based on GSTM1 (Hsa)
- hmox1.S (heme oxygenase 1 S homeolog): implicated via orthology, IEA based on HMOX1 (Hsa)
- clptm1l.S (CLPTM1-like S homeolog): implicated via orthology, IEA based on CLPTM1L (Hsa)
- ctss.S (cathepsin S S homeolog): marker via orthology, IEA based on CTSS (Hsa)
- egr1.S (early growth response 1 S homeolog): marker via orthology, IEA based on EGR1 (Hsa)
- mmp9.2.L (matrix metallopeptidase 9 gene 2 L homeolog): implicated via orthology, IEA based on MMP9 (Hsa)
- serpina1.S (serpin peptidase inhibitor, clade A (alpha-1 antiproteinase, antitrypsin), member 1 S homeolog): implicated via orthology, IEA based on SERPINA1 (Hsa)
- tgfb1.S (transforming growth factor beta 1 S homeolog): implicated via orthology, IEA based on TGFB1 (Hsa)
- hmox1.L (heme oxygenase 1 L homeolog): implicated via orthology, IEA based on HMOX1 (Hsa)
- cxcl9.S (C-X-C motif chemokine ligand 9 S homeolog): marker via orthology, IEA based on CXCL9 (Hsa)
- csf3.L (colony stimulating factor 3 L homeolog): implicated via orthology, IEA based on CSF3 (Hsa)
- gstp1.L (glutathione S-transferase pi 1 L homeolog): implicated via orthology, IEA based on GSTP1 (Hsa)
- alb.S (albumin S homeolog): marker via orthology, IEA based on ALB (Hsa)
- mmp1.S (matrix metallopeptidase 1 S homeolog): implicated via orthology, IEA based on MMP1 (Hsa)
- keap1.L (kelch like ECH associated protein 1 L homeolog): marker via orthology, IEA based on KEAP1 (Hsa)

Disease: pulmonary emphysema
A chronic obstructive pulmonary disease that is characterized by permanent enlargement of air spaces distal to the terminal bronchioles and the destruction of the alveolar walls.
Identifier: DOID:9675
Synonyms: Centriacinar Emphysema; centriacinar emphysemas; Centrilobular Emphysema; centrilobular emphysemas; Focal Emphysema; focal emphysemas
Parent terms: is a chronic obstructive pulmonary disease; is a Emphysema
